Organism: Homo sapiens
Source: Human Phenotype Ontology gene annotations

Genes with this phenotype in their diseases (1):
- MAP3K20 (mitogen-activated protein kinase kinase kinase 20): Split-foot malformation-mesoaxial polydactyly syndrome (ORPHA:488232, frequent)

Further genes annotated to more specific terms (1):
KCNN3

Phenotype: Aplasia/Hypoplasia of the distal phalanx of the 2nd toe
Identifier: HP:0010413
Synonyms: Absent/small outermost 2nd toe bone; Absent/underdeveloped outermost 2nd toe bone
Parent terms: is a Aplasia/Hypoplasia of the distal phalanges of the toes; is a Aplasia/Hypoplasia of the 2nd toe; is a Aplasia/Hypoplasia of the phalanges of the 2nd toe; is a Abnormality of the distal phalanx of the 2nd toe
Child terms with annotated genes: Absent distal phalanx of the 2nd toe (1)
